GO term: alpha-mannosidase activity
Species: Caenorhabditis elegans
Database: Gene Ontology annotations
Description: Catalysis of the hydrolysis of terminal, non-reducing alpha-D-mannose residues in alpha-D-mannosides.
Identifier: GO:0004559
Parent terms: is a mannosidase activity
Child terms with annotated genes: mannosyl-oligosaccharide mannosidase activity (7)
Aspect: molecular function
Evidence codes: IBA biological aspect of ancestor; IEA electronic annotation

Genes annotated directly (4):
- aman-1 (Alpha-mannosidase): enables, IEA; IBA
- aman-3 (Alpha-mannosidase): enables, IEA; IBA
- aman-2 (Alpha-mannosidase): enables, IEA; IBA
- C47E12.3 (alpha-1,2-Mannosidase): enables, IEA

Further genes annotated to more specific terms (6):
F10C2.5 mans-4 ZC506.1 mans-3 mans-2 mans-1
